Set: PMC7078051 F4
Species: Homo sapiens
Database: Enrichr library PFOCR Pathways 2023
Study: PMC7078051
Set type: genes read from a pathway figure of a published paper
Resource: https://pfocr.wikipathways.org/

Genes (10):
- CUL2 (cullin 2)
- CUL3 (cullin 3)
- FOXM1 (forkhead box M1)
- FTH1 (ferritin heavy chain 1)
- FTL (ferritin light chain)
- FTL1-PS2
- KEAP1 (kelch like ECH associated protein 1)
- RBX1 (ring-box 1)
- RBX1-PS
- VHL (von Hippel-Lindau tumor suppressor)
